RNA Polymerase II Promoter Escape
Homo sapiens, Harmonizome dataset Reactome Pathways 2014

Link: http://www.reactome.org/PathwayBrowser/#/R-HSA-73776
Set type: pathway

Genes (43):
- CCNH (cyclin H)
- CDK7 (cyclin dependent kinase 7)
- ERCC2 (ERCC excision repair 2, TFIIH core complex helicase subunit)
- ERCC3 (ERCC excision repair 3, TFIIH core complex helicase subunit)
- GTF2A1 (general transcription factor IIA subunit 1)
- GTF2A2 (general transcription factor IIA subunit 2)
- GTF2B (general transcription factor IIB)
- GTF2E1 (general transcription factor IIE subunit 1)
- GTF2E2 (general transcription factor IIE subunit 2)
- GTF2F1 (general transcription factor IIF subunit 1)
- GTF2F2 (general transcription factor IIF subunit 2)
- GTF2H1 (general transcription factor IIH subunit 1)
- GTF2H2 (general transcription factor IIH subunit 2)
- GTF2H3 (general transcription factor IIH subunit 3)
- GTF2H4 (general transcription factor IIH subunit 4)
- MNAT1 (MNAT1 component of CDK activating kinase)
- POLR2A (RNA polymerase II subunit A)
- POLR2B (RNA polymerase II subunit B)
- POLR2C (RNA polymerase II subunit C)
- POLR2D (RNA polymerase II subunit D)
- POLR2E (RNA polymerase II, I and III subunit E)
- POLR2F (RNA polymerase II, I and III subunit F)
- POLR2G (RNA polymerase II subunit G)
- POLR2H (RNA polymerase II, I and III subunit H)
- POLR2I (RNA polymerase II subunit I)
- POLR2J (RNA polymerase II subunit J)
- POLR2K (RNA polymerase II, I and III subunit K)
- POLR2L (RNA polymerase II, I and III subunit L)
- TAF1 (TATA-box binding protein associated factor 1)
- TAF10 (TATA-box binding protein associated factor 10)
- TAF11 (TATA-box binding protein associated factor 11)
- TAF12 (TATA-box binding protein associated factor 12)
- TAF13 (TATA-box binding protein associated factor 13)
- TAF1L (TATA-box binding protein associated factor 1 like)
- TAF2 (TATA-box binding protein associated factor 2)
- TAF3 (TATA-box binding protein associated factor 3)
- TAF4 (TATA-box binding protein associated factor 4)
- TAF4B (TATA-box binding protein associated factor 4b)
- TAF5 (TATA-box binding protein associated factor 5)
- TAF6 (TATA-box binding protein associated factor 6)
- TAF9 (TATA-box binding protein associated factor 9)
- TAF9B (TATA-box binding protein associated factor 9b)
- TBP (TATA-box binding protein)
